GO term: caveolin-mediated endocytosis
Species: Gallus gallus
Database: Gene Ontology annotations
Description: An endocytosis process that begins when material is taken up into plasma membrane caveolae, which then pinch off to form endocytic caveolar carriers.
Identifier: GO:0072584
Synonyms: caveolae-dependent endocytosis; caveolae-mediated endocytosis; caveolin-dependent endocytosis
Parent terms: is a endocytosis; is a vesicle-mediated transport
Aspect: biological process
Evidence codes: IEA electronic annotation

Genes annotated directly (2):
- CAV1 (caveolin 1): involved in, IEA
- PACSIN2 (protein kinase C and casein kinase substrate in neurons 2): involved in, IEA
